Gene set: sphingolipid catabolic process (GO:0030149)
Species: Caenorhabditis elegans
Database: WormEnrichr library GO Biological Process GeneRIF Predicted zscore
Set type: genes predicted for the term from their co-expression with genes already linked to it

Genes (200):
gei-1, ets-4, lec-5, irg-7, kdin-1, F16F9.4, adt-2, nspg-6, aagr-1, Y47G6A.5, itx-1, F35C11.4, hrg-11.2, maph-1.1, pgp-3, Y73B6BL.31, elo-3, pcp-1, pod-2, mbl-1, pgm-2, spl-3, nhr-27, gldc-1, R10E8.7,
nkb-1, haf-4, F53C11.1, math-26, mma-1, hxk-2, rps-3A, copg-1, cept-1, sec-23, lec-1, cest-4, ncr-1, hum-8, kcc-1, gon-1, C31H5.6, R09H10.5, copb-1, sma-4, ogdh-1, ctsa-2, bar-1, mans-2, ampd-1,
F59E12.16, vha-6, dct-6, Y32F6A.4, aagr-2, ptr-14, nep-17, pfas-1, bcat-1, C01B10.3, cnt-1, Y41D4A.4, Y37D8A.2, gpdh-3, F56F10.1, lys-8, rpl-17, gcp-2.1, F35E12.10, cpna-1, pitr-1, glt-1, cest-32, R07E3.1, math-4,
C23H3.2, sptl-2, ifo-1, catp-7, Y43C5A.2, ola-1, rps-4, ptr-24, rig-6, nspg-13, rps-3, T19D12.2, far-8, hrg-11.3, spin-1, ifb-2, nhr-80, rpl-7, kola-2, tax-6, ndg-4, dhcr-24, hmit-1.3, rack-1, nkb-3,
B0303.11, gly-5, hpo-34, pmt-1, ctsa-3.1, ads-1, drh-2, T21C9.6, ugt-17, C26B9.5, smp-2, rps-20, nhx-8, C49A9.2, fard-1, math-3, papl-1, spl-1, K09E9.1, gon-2, Y102A11A.3, T02C5.1, acs-5, ipgm-1, mrp-1,
gta-1, hir-1, pes-7, hpd-1, nrfl-1, acl-7, itr-1, R10H10.3, ptr-21, gba-1, klp-4, haf-9, tyr-6, eat-17, ltah-1.2, gdh-1, ZK121.2, sec-24.1, kola-5, dapk-1, C18B2.5, klf-1, atn-1, sulp-7, K02D10.1,
eat-6, ipla-7, T08B1.1, exc-15, scav-1, rme-1, mop-25.1, C44H9.5, pcp-3, eelo-2, fshr-1, tdo-2, C38H2.2, zipt-2.1, abt-4, plc-2, unc-116, K02F3.2, sma-5, rskn-2, nspg-7.1, tpi-1, kola-4, dhs-3, hum-1,
kcc-2, F07A11.4, cpz-2, asp-5, C05D2.8, gtl-1, strt-10, T16G12.1, zmp-4, pph-5, azin-1, tre-3, erm-1, F25B5.3, C05D12.3, trak-1, Y54F10AM.8, K05C4.2, fce-1, bas-1, F55H12.3, sptl-1, nep-22, smd-1, inx-16
